# frontotemporal dementia and/or amyotrophic lateral sclerosis 4

Organism: Drosophila melanogaster
Source: Alliance of Genome Resources disease annotations
Evidence codes: IEA electronic annotation

An amyotrophic lateral sclerosis that has material basis in mutation in the TBK1 gene on chromosome 12q14.

Associated genes (1):
- IKKepsilon (I-kappaB kinase epsilon): implicated via orthology, IEA based on TBK1 (Hsa)

Identifier: DOID:0110069
Synonyms: FTDALS4
Parent terms: is a genetic disease; is a Frontotemporal Dementia and/or Amyotrophic Lateral Sclerosis
